Structure: AVFR
Species: Caenorhabditis elegans
Database: Alliance of Genome Resources curated wild-type expression
Description: Interneuron, processes in ventral cord and ring, few synapses, right side
Identifier: WBbt:0005658
Parent terms: is a AVF; is a retrovesicular ganglion neuron
Child terms with annotated genes: AVFR nucleus (1)

Genes expressed here (36):
- acc-4 (Acetylcholine-gated ion channel acc-4;Ligand-Gated ion Channel): (Nematoda Life Stage, in situ reporter) PMID:26705699
- acr-5 (Acetylcholine receptor subunit alpha-type acr-5): (Nematoda Life Stage, in situ reporter) PMID:33378642
- bicd-1 (Protein bicaudal D homolog): (Nematoda Life Stage, in situ reporter) PMID:21205795
- ceh-100 (Homeobox domain-containing protein): (L4 larva Ce, expression assay) PMID:32814896
- ceh-21 (Homeobox protein ceh-21): (L4 larva Ce, in situ reporter) PMID:32814896
- ceh-30 (Homeobox protein ceh-30): (L4 larva Ce, in situ reporter) PMID:32814896
- ceh-38 (Homeobox protein ceh-38;One cut domain family member): (L4 larva Ce, in situ reporter) PMID:32814896
- ceh-39 (Homeobox protein ceh-39): (L4 larva Ce, in situ reporter) PMID:32814896
- ceh-41 (Homeobox domain-containing protein): (L4 larva Ce, in situ reporter) PMID:32814896
- ceh-44 (Homeobox protein cut-like ceh-44): (L4 larva Ce, expression assay) PMID:32814896
- ceh-48 (One cut domain family member): (L4 larva Ce, in situ reporter) PMID:32814896
- ceh-58 (Homeobox domain-containing protein): (L4 larva Ce, expression assay) PMID:32814896
- ceh-6 (Homeobox protein ceh-6): (L4 larva Ce, in situ reporter) PMID:32814896
- ceh-74 (Homeobox domain-containing protein): (L4 larva Ce, in situ reporter) PMID:32814896
- ceh-82 (Homeobox domain-containing protein): (L4 larva Ce, in situ reporter) PMID:32814896
- ceh-88 (Homeobox domain-containing protein): (L4 larva Ce, in situ reporter) PMID:32814896
- ceh-89 (Homeodomain-only protein): (L4 larva Ce, expression assay) PMID:32814896
- dkf-2 (Serine/threonine-protein kinase dkf-2): (Nematoda Life Stage, in situ reporter) PMID:19671928
- dop-6 (G-protein coupled receptors family 1 profile domain-containing protein): (Nematoda Life Stage, in situ reporter) PMID:27984591; (Nematoda Life Stage, in situ reporter) PMID:33378642
- eol-1 (Decapping nuclease): (Nematoda Life Stage, in situ reporter) PMID:25274815
- exc-7 (RRM domain-containing protein): (newly molted young adult hermaphrodite Ce, expression assay) PMID:32550450
- gab-1 (Gamma-aminobutyric acid receptor subunit beta): (Nematoda Life Stage, in situ reporter) PMID:27740909
- inx-8 (Innexin-8): (Nematoda Life Stage, in situ reporter) PMID:19621339
- irx-1 (Putative iroquois-class homeodomain protein irx-1): (L4 larva Ce, in situ reporter) PMID:32814896
- lgc-37 (Ligand-Gated ion Channel): (Nematoda Life Stage, in situ reporter) PMID:27740909
- lgc-53 (Neur_chan_memb domain-containing protein): (Nematoda Life Stage, in situ reporter) PMID:27984591
- lin-11 (Protein lin-11): (L4 larva Ce, expression assay) PMID:32814896
- lin-41 (Protein lin-41): (Nematoda Life Stage, expression assay) PMID:35622497
- nlp-3 (Neuropeptide-Like Protein): (Nematoda Life Stage, in situ reporter) PMID:30677018
- nmr-1 (LITAF domain-containing protein): (Nematoda Life Stage, in situ reporter) PMID:33378642
- npr-10 (G-protein coupled receptors family 1 profile domain-containing protein): (Nematoda Life Stage, in situ reporter) PMID:34465863
- pag-3 (Zinc finger protein GFI1 homolog pag-3): (Nematoda Life Stage, in situ reporter) PMID:9169852
- pdfr-1 (Calcitonin receptor-like protein 1): (Nematoda Life Stage, in situ reporter) PMID:33378642
- snf-11 (Transporter): (Nematoda Life Stage, in situ reporter) PMID:27740909
- unc-4 (Homeobox protein unc-4): (L4 larva Ce, expression assay) PMID:32814896; (Nematoda Life Stage, in situ reporter) PMID:7555714; 2 more
- zag-1 (Zinc finger E-box-binding homeobox protein zag-1): (L4 larva Ce, in situ reporter) PMID:32814896
